# IPO13

Organism: Homo sapiens
Source: Harmonizome dataset Pathway Commons Protein-Protein Interactions
Set type: interacting protein
Association: protein-protein associations from low-throughput or high-throughput protein-protein interaction data
Measurement: association by data aggregation

importin 13. This gene encodes a member of the importin-beta family of nuclear transport proteins. The encoded protein mediates the import of specific cargo proteins from the cytoplasm to the nucleus and is dependent on the Ras-related nuclear protein-GTPase system. The encoded protein is also involved in nuclear export of the eukaryotic translation initiation factor 1A.[provided by RefSeq, Mar 2009] (NCBI Entrez Gene Database, 9670)

Genes (239):
AASS, ABCB7, ACOT8, ACTL6A, AKAP8, AKAP8L, ALDH18A1, ALDH1B1, ALX1, ARF4, ARHGEF2, ARL1, ASS1, ATP1A1, ATP2A2, ATP5F1C, ATP5MF, BCR, C1QBP, CCN1, CCT2, CCT3, CCT4, CCT5, CCT6A,
CCT8, CDK1, CEPT1, CHD4, CHTF18, COPG1, COPG2, CRX, CSE1L, DDX1, DDX20, DDX3X, DDX52, DHX15, DIMT1, DNAJA2, DNAJA3, DNAJB6, DPM1, DYNC1H1, EEF1G, EFTUD2, EGFR, EIF1AX, EIF3E,
EIF3I, EIF4A1, EIF4ENIF1, ELP1, EP400, ERCC3, ESRRA, ETFA, FANCD2, FBL, FBXW7, FBXW8, GANAB, GCDH, GCN1, GK, GTF2I, GTF3C1, GTF3C2, GTF3C3, GTF3C4, H2BC13, HACL2, HADHB, HASPIN,
HDAC1, HDAC2, HELLS, HIGD1A, HNF4A, HNRNPA0, HNRNPF, HNRNPK, HSPB1, HSPD1, HSPH1, HUWE1, IDH3A, IDH3B, IDH3G, IGF2BP1, IGF2BP2, IPO4, IPO7, IPO9, IQGAP2, IQGAP3, IRAK1, IRS4, KPNA2,
KPNA4, KPNB1, LMNA, LONP1, LRPPRC, MAGOH, MAPKAP1, MARS1, MAX, MCM7, MMS19, MOGS, MRPS22, MRPS34, MSH2, MSH3, MSH6, MYBBP1A, MYC, MYO5C, MYO9A, MYO9B, NDUFA5, NDUFA8, NDUFS1,
NDUFS2, NDUFS3, NEK9, NONO, NOP56, NUCLEOLIN, NUP133, NUP153, NUP50, OAT, P4HA1, PAX3, PAX6, PCBP1, PELO, PITX1, PLK1, PLOD3, POLD1, POLE, POLR2A, POLR2B, PPP1CA, PPP6C, PPT1,
PRKDC, PRPF6, PSMA1, PSMA2, PSMA3, PSMA4, PSMA5, PSMA7, PSMB1, PSMB3, PSMB4, PSMB5, PSMC1, PSMC2, PSMC3, PSMC4, PSMC6, PSMD2, PSMD3, PSMD4, PSME4, PTGES2, PTPN14, PWP2, RAF1,
RAN, RANBP2, RBM8A, RFC2, RFC3, RFC5, RNGTT, RNH1, RPL5, RPN1, RPN2, RPP30, RUVBL1, RUVBL2, SARS1, SEC61A1, SHOC2, SKP1, SLC25A1, SLC25A11, SLC25A12, SLC25A13, SLIT2, SMARCA5, SMARCC1,
SMC2, SMC4, SNRNP200, SPTLC1, SQOR, SQSTM1, SSR4, SUCLG1, SYNPO2, TCP1, THOC6, TMPO, TOP1, TOP2A, TRIM28, TRMT1L, TRRAP, TTC27, TUBA4A, TUBG1, TUBGCP2, U2SURP, UBC, UBE2I, UBE3C,
UBR2, WDR77, XPO1, XPO4, XPO5, XPOT, XRCC5, XRCC6, XRN1, YWHAB, YWHAE, YWHAQ, ZNF121, ZNF281

Link: http://www.ncbi.nlm.nih.gov/gene/9670
